Structure: basihyal cartilage
Species: Danio rerio
Database: Alliance of Genome Resources curated wild-type expression
Description: Pharyngeal arch cartilage that is median and is the anterior-most cartilage of the ventral hyoid arch. It chondrifies between the anterior tips of the ceratohyal cartilages, anterior to the first copula.
Identifier: ZFA:0001510
Parent terms: is a pharyngeal arch cartilage; part of ventral hyoid arch
Aspect: zebrafish anatomy

Genes expressed here (8):
- gdf5 (growth differentiation factor 5): (Larval:Protruding-mouth, RNA in situ) PMID:20201106
- fgfr3 (fibroblast growth factor receptor 3): (Juvenile:Days 30-44, RNA in situ) PMID:29630949; (Larval:Days 21-29, RNA in situ) PMID:29630949
- nos2b (nitric oxide synthase 2b, inducible): (Larval:Protruding-mouth, RNA in situ) PMID:18498112
- col11a2 (collagen, type XI, alpha 2): (Hatching:Long-pec, RNA in situ) PMID:19638309
- frk (fyn related Src family tyrosine kinase): (Larval:Day 4, RNA in situ) PMID:36070195
- sox9a (SRY-box transcription factor 9a): (Larval:Protruding-mouth, RNA in situ) PMID:38477756
- col2a1a (collagen, type II, alpha 1a): (Larval:Day 4, RNA in situ) PMID:31237961; (Larval:Protruding-mouth, RNA in situ) PMID:38477756
- mb (myoglobin): (Larval:Day 5, RNA in situ) PMID:19378255
